Organism: Homo sapiens
Source: ScType database
Tissue: Immune_plus

Expressed markers (41):
ABCG2, ALCAM, ALDH1A1, ASPM, AVP, CASP3, CD14, CD24, CD34, CD38, CD44, CD45RA, CD49, CD69, CRHBP, CXCL8, ENG, EPCAM, FLT3, HLA-DR, IL3RA, ITGA6, ITGB1, KDR, Keratin-19,
Keratin-7, KIT, MCAM, MME, NANOG, Nestin, NGFR, NT5E, PECAM1, POU5F1, PROM1, PTPRC, SLAMF1, SOX2, STRO-1, THY1

Markers expected to be absent (2):
PTPRC, CD38

Cell type: HSC/MPP cells, Immune_plus
